Organism: Homo sapiens
Source: Harmonizome dataset WikiPathways Pathways 2014
Set type: pathway

Genes (69):
ABL1 APAF1 ATM ATR ATRIP BAX BBC3 BID BRCA1 CASP3 CASP8 CASP9 CCNB1 CCNB2 CCNB3 CCND1 CCND2 CCND3 CCNE1 CCNE2 CDC25A CDC25C CDK1 CDK2 CDK4
CDK5 CDK6 CDKN1A CDKN1B CHEK1 CHEK2 CREB1 CYCS DDB2 E2F1 FANCD2 FAS GADD45A GADD45B GADD45G H2AX HUS1B MDM2 MIR3190 MIR3191 MRE11 MYC NBN PIDD1 PMAIP1
PML RAD1 RAD17 RAD50 RAD51 RAD52 RAD9A RB1 RFC1 RPA2 RRM2B SESN1 SFN SMC1A TLK1 TLK2 TNFRSF10B TP53 TP53AIP1

Gene list: DNA Damage Response(Homo sapiens)
Link: http://www.wikipathways.org/instance/WP707_r82937
